Organism: Homo sapiens
Source: Enrichr library PFOCR Pathways 2023
Set type: genes read from a pathway figure of a published paper
Resource: https://pfocr.wikipathways.org/

Genes (9):
- DEPTOR (DEP domain containing MTOR interacting protein)
- MLST8 (MTOR associated protein MLST8)
- MTOR (mechanistic target of rapamycin kinase)
- PDK1 (pyruvate dehydrogenase kinase 1)
- RHEB (Ras homolog, mTORC1 binding)
- TFEB (transcription factor EB)
- TSC1 (TSC complex subunit 1)
- TSC2 (TSC complex subunit 2)
- ULK1 (unc-51 like autophagy activating kinase 1)

Set: PMC7438931 F1
Study: PMC7438931
